Organism: Mus musculus
Source: miEAA, miRWalk GO mature

microRNAs (6):
- mmu-miR-181a-5p
- mmu-miR-324-3p
- mmu-miR-122-5p
- mmu-miR-301b-3p
- mmu-miR-7b-5p
- mmu-miR-708-5p

microRNA set: GO0009416 response to light stimulus
